Organism: Homo sapiens
Source: Human Phenotype Ontology gene annotations

Genes with this phenotype in their diseases (25):
- CCDC22 (CCC complex scaffolding subunit CCDC22): 3C syndrome (ORPHA:7, occasional)
- DPYSL5 (dihydropyrimidinase like 5): 3C syndrome (ORPHA:7, occasional)
- DYNC2H1 (dynein cytoplasmic 2 heavy chain 1): Short rib-polydactyly syndrome, Verma-Naumoff type (ORPHA:93271, occasional)
- DYNC2I1 (dynein 2 intermediate chain 1): Short rib-polydactyly syndrome, Verma-Naumoff type (ORPHA:93271, occasional)
- DYNC2I2 (dynein 2 intermediate chain 2): Short rib-polydactyly syndrome, Verma-Naumoff type (ORPHA:93271, occasional)
- FGFR2 (fibroblast growth factor receptor 2): Apert syndrome (ORPHA:87, occasional); Apert syndrome (OMIM:101200)
- FLI1 (Fli-1 proto-oncogene, ETS transcription factor): Jacobsen syndrome (ORPHA:2308, occasional)
- FRAS1 (Fraser extracellular matrix complex subunit 1): Fraser syndrome (ORPHA:2052, occasional)
- FREM2 (FRAS1 related extracellular matrix 2): Fraser syndrome (ORPHA:2052, occasional)
- GDF3 (growth differentiation factor 3): Isolated Klippel-Feil syndrome (ORPHA:2345, occasional)
- GDF6 (growth differentiation factor 6): Isolated Klippel-Feil syndrome (ORPHA:2345, occasional)
- GRIP1 (glutamate receptor interacting protein 1): Fraser syndrome (ORPHA:2052, occasional)
- HES7 (hes family bHLH transcription factor 7): spondylocostal dysostosis 4, autosomal recessive (OMIM:613686, 1/1)
- IFT80 (intraflagellar transport 80): Short rib-polydactyly syndrome, Verma-Naumoff type (ORPHA:93271, occasional)
- MEOX1 (mesenchyme homeobox 1): Isolated Klippel-Feil syndrome (ORPHA:2345, occasional)
- MID1 (midline 1): Opitz GBBB syndrome (ORPHA:2745, occasional)
- MKKS (MKKS centrosomal shuttling protein): McKusick-Kaufman syndrome (ORPHA:2473, occasional)
- NXN (nucleoredoxin): Autosomal recessive Robinow syndrome (ORPHA:1507, occasional)
- PIGN (phosphatidylinositol glycan anchor biosynthesis class N): Fryns syndrome (ORPHA:2059, occasional)
- RNU12 (RNA, U12 small nuclear): Craniosynostosis-anal anomalies-porokeratosis syndrome (ORPHA:85199, very frequent)
- ROR2 (ROR family WNT receptor 2): Autosomal recessive Robinow syndrome (ORPHA:1507, occasional)
- TBX3 (T-box transcription factor 3): Ulnar-mammary syndrome (ORPHA:3138, occasional)
- VPS35L (VPS35 endosomal protein sorting factor like): 3C syndrome (ORPHA:7, occasional)
- WASHC5 (WASH complex subunit 5): 3C syndrome (ORPHA:7, occasional)
- WDR35 (WD repeat domain 35): Short rib-polydactyly syndrome, Verma-Naumoff type (ORPHA:93271, occasional)

Further genes annotated to more specific terms (75):
- CHD4 (chromodomain helicase DNA binding protein 4)
- PGAP3 (post-GPI attachment to proteins phospholipase 3)
- FGF8 (fibroblast growth factor 8)
- ACADVL (acyl-CoA dehydrogenase very long chain)
- SUZ12 (SUZ12 polycomb repressive complex 2 subunit)
- FOXH1 (forkhead box H1)
- DCHS1 (dachsous cadherin-related 1)
- DISP1 (dispatched RND transporter family member 1)
- DDX6 (DEAD-box helicase 6)
- NDUFB11 (NADH:ubiquinone oxidoreductase subunit B11)
- NIPBL (NIPBL cohesin loading factor)
- TGIF1 (TGFB induced factor homeobox 1)
- GLI2 (GLI family zinc finger 2)
- CRIPTO (cripto, EGF-CFC family member)
- TOP2B (DNA topoisomerase II beta)
- SLC25A24 (solute carrier family 25 member 24)
- PTCH1 (patched 1)
- SETBP1 (SET binding protein 1)
- DDB1 (damage specific DNA binding protein 1)
- PTDSS1 (phosphatidylserine synthase 1)
- KMT2D (lysine methyltransferase 2D)
- DDX3X (DEAD-box helicase 3 X-linked)
- NODAL (nodal growth differentiation factor)
- MED12 (mediator complex subunit 12)
- CDH11 (cadherin 11)
- TWIST2 (twist family bHLH transcription factor 2)
- HCCS (holocytochrome c synthase)
- SNRPB (small nuclear ribonucleoprotein polypeptides B and B1)
- ZIC3 (Zic family zinc finger 3)
- KDM6A (lysine demethylase 6A)
- PGAP2 (post-GPI attachment to proteins 2)
- ERCC4 (ERCC excision repair 4, endonuclease catalytic subunit)
- RECQL4 (RecQ like helicase 4)
- PORCN (porcupine O-acyltransferase)
- UBR1 (ubiquitin protein ligase E3 component n-recognin 1)
- C2CD3 (C2 domain containing 3 centriole elongation regulator)
- DVL3 (dishevelled segment polarity protein 3)
- KAT6B (lysine acetyltransferase 6B)
- DACT1 (dishevelled binding antagonist of beta catenin 1)
- CDON (cell adhesion associated, oncogene regulated)
- TP63 (tumor protein p63)
- STIL (STIL centriolar assembly protein)
- NFIX (nuclear factor I X)
- SHH (sonic hedgehog signaling molecule)
- DLL1 (delta like canonical Notch ligand 1)
- FAT4 (FAT atypical cadherin 4)
- KYNU (kynureninase)
- ZIC2 (Zic family zinc finger 2)
- PIGV (phosphatidylinositol glycan anchor biosynthesis class V)
- PIGW (phosphatidylinositol glycan anchor biosynthesis class W)
- COX7B (cytochrome c oxidase subunit 7B)
- SIX3 (SIX homeobox 3)
- KDM2B (lysine demethylase 2B)
- ATN1 (atrophin 1)
- PIGO (phosphatidylinositol glycan anchor biosynthesis class O)
- CACHD1 (cache domain containing 1)
- RBSN (rabenosyn, RAB effector)
- RRAS2 (RAS related 2)
- POR (cytochrome p450 oxidoreductase)
- FEM1B (fem-1 homolog B)
- PIGY (phosphatidylinositol glycan anchor biosynthesis class Y)
- CDK8 (cyclin dependent kinase 8)
- ESCO2 (establishment of sister chromatid cohesion N-acetyltransferase 2)
- GLI3 (GLI family zinc finger 3)
- SALL1 (spalt like transcription factor 1)
- CDC45 (cell division cycle 45)
- B3GLCT (beta 3-glucosyltransferase)
- FREM1 (FRAS1 related extracellular matrix 1)
- RFX6 (regulatory factor X6)
- GAS1 (growth arrest specific 1)
- MAB21L1 (mab-21 like 1)
- LRPPRC (leucine rich pentatricopeptide repeat containing)
- ROBO1 (roundabout guidance receptor 1)
- PIGL (phosphatidylinositol glycan anchor biosynthesis class L)
- ITGAV (integrin subunit alpha V)

Phenotype: Ectopic anus
Abnormal displacement or malposition of the anus.
Identifier: HP:0004397
Synonyms: Abnormal anus position; Anus malposition
Parent terms: is a Abnormal anus morphology
Child terms with annotated genes: Anteriorly placed anus (75); Posteriorly placed anus (1)
